ZC2HC1A
Homo sapiens, miEAA, NPInter mature

microRNAs (4):
hsa-miR-5195-3p, hsa-miR-144-3p, hsa-miR-145-3p, hsa-miR-101-3p
